Organism: Homo sapiens
Source: Gene Ontology annotations
Aspect: biological process
Evidence codes: IDA direct assay; IEA electronic annotation; IMP mutant phenotype; ISS sequence or structural similarity

Genes annotated directly (12):
- ARF6 (ARF GTPase 6): involved in, ISS; IEA
- EPB41L4B (erythrocyte membrane protein band 4.1 like 4B): involved in, IMP PMID:23664528
- FGF10 (fibroblast growth factor 10): involved in, IDA PMID:17449030; IDA PMID:19152659
- FGF7 (fibroblast growth factor 7): involved in, IDA PMID:17449030
- ADAM9 (ADAM metallopeptidase domain 9): involved in, IMP PMID:17704059
- HBEGF (heparin binding EGF like growth factor): involved in, IEA
- MMP9 (matrix metallopeptidase 9): involved in, IMP PMID:17704059
- IQSEC1 (IQ motif and Sec7 domain ArfGEF 1): involved in, ISS; IEA
- MAP4K4 (mitogen-activated protein kinase kinase kinase kinase 4): involved in, ISS PMID:25490267
- HAS2 (hyaluronan synthase 2): involved in, IEA
- MTOR (mechanistic target of rapamycin kinase): involved in, IMP (part of cellular response to electrical stimulus) PMID:27919618
- MAPRE2 (microtubule associated protein RP/EB family member 2): involved in, IEA; ISS PMID:25490267

GO term: positive regulation of keratinocyte migration
Any process that activates or increases the frequency, rate or extent of keratinocyte migration.
Identifier: GO:0051549
Synonyms: up regulation of keratinocyte migration; up-regulation of keratinocyte migration; upregulation of keratinocyte migration
Parent terms: is a positive regulation of epithelial cell migration; is a regulation of keratinocyte migration
Regulates: positively regulates keratinocyte migration
